Organism: Homo sapiens
Source: Enrichr library Azimuth 2023
Set type: marker genes of a cell type
Resource: https://azimuth.hubmapconsortium.org/

Genes (9):
CAPS CIMAP1B CIMAP3 DNALI1 EFHC1 PIERCE1 ROPN1L RSPH1 TMEM190

Set: Lung V2 (HLCA)-ann Level 5-Multiciliated (Nasal)
